UCHL1-AS1
Homo sapiens, Enrichr library lncHUB lncRNA Co-Expression

Set type: genes whose expression correlates most with the named gene across public RNA-seq samples
Resource: https://amp.pharm.mssm.edu/lnchub/

Genes (100):
- SV2A (synaptic vesicle glycoprotein 2A)
- SYNGR3 (synaptogyrin 3)
- JPH4 (junctophilin 4)
- CACNA1B (calcium voltage-gated channel subunit alpha1 B)
- PAK3 (p21 (RAC1) activated kinase 3)
- MLLT11 (MLLT11 transcription factor 7 cofactor)
- ECE2 (endothelin converting enzyme 2)
- PHOX2B (paired like homeobox 2B)
- RUNDC3A (RUN domain containing 3A)
- PTPRN (protein tyrosine phosphatase receptor type N)
- CHRNB2 (cholinergic receptor nicotinic beta 2 subunit)
- TMEM179 (transmembrane protein 179)
- CAMK2B (calcium/calmodulin dependent protein kinase II beta)
- SYT1 (synaptotagmin 1)
- DUSP26 (dual specificity phosphatase 26)
- BEX1 (brain expressed X-linked 1)
- FAM171B (family with sequence similarity 171 member B)
- FAM131A (family with sequence similarity 131 member A)
- INA (internexin neuronal intermediate filament protein alpha)
- L1CAM (L1 cell adhesion molecule)
- SYT4 (synaptotagmin 4)
- KCNQ2 (potassium voltage-gated channel subfamily Q member 2)
- CHGA (chromogranin A)
- SLC24A2 (solute carrier family 24 member 2)
- GPRASP2 (G protein-coupled receptor associated sorting protein 2)
- FAM163B (family with sequence similarity 163 member B)
- TAGLN3 (transgelin 3)
- FAIM2 (Fas apoptotic inhibitory molecule 2)
- RIMBP2 (RIMS binding protein 2)
- CHGB (chromogranin B)
- SYP (synaptophysin)
- CELF3 (CUGBP Elav-like family member 3)
- DBH (dopamine beta-hydroxylase)
- CPLX2 (complexin 2)
- SEZ6L2 (seizure related 6 homolog like 2)
- MRAP2 (melanocortin 2 receptor accessory protein 2)
- KIF1A (kinesin family member 1A)
- UNC13A (unc-13 homolog A)
- ANGPT4 (angiopoietin 4)
- JAKMIP3 (Janus kinase and microtubule interacting protein 3)
- CDH18 (cadherin 18)
- CFAP20 (cilia and flagella associated protein 20)
- ELAVL4 (ELAV like RNA binding protein 4)
- SCG2 (secretogranin II)
- IDS (iduronate 2-sulfatase)
- BSCL2 (BSCL2 lipid droplet biogenesis associated, seipin)
- JAKMIP1 (janus kinase and microtubule interacting protein 1)
- TMOD1 (tropomodulin 1)
- NAPB (NSF attachment protein beta)
- PLCXD3 (phosphatidylinositol specific phospholipase C X domain containing 3)
- NSG2 (neuronal vesicle trafficking associated 2)
- RIPPLY2 (ripply transcriptional repressor 2)
- UCHL1 (ubiquitin C-terminal hydrolase L1)
- REEP2 (receptor accessory protein 2)
- SVOP (SV2 related protein)
- FRRS1L (ferric chelate reductase 1 like)
- SCN3B (sodium voltage-gated channel beta subunit 3)
- MAST1 (microtubule associated serine/threonine kinase 1)
- BEX2 (brain expressed X-linked 2)
- CHRNB4 (cholinergic receptor nicotinic beta 4 subunit)
- TCEAL7 (transcription elongation factor A like 7)
- OR5H14 (olfactory receptor family 5 subfamily H member 14)
- ATP1A3 (ATPase Na+/K+ transporting subunit alpha 3)
- HCN1 (hyperpolarization activated cyclic nucleotide gated potassium channel 1)
- AP3B2 (adaptor related protein complex 3 subunit beta 2)
- RAB3A (RAB3A, member RAS oncogene family)
- UNC80 (unc-80 subunit of NALCN channel complex)
- SLC8A2 (solute carrier family 8 member A2)
- NYAP1 (neuronal tyrosine phosphorylated phosphoinositide-3-kinase adaptor 1)
- TSTD2 (thiosulfate sulfurtransferase like domain containing 2)
- SCAMP5 (secretory carrier membrane protein 5)
- NAP1L5 (nucleosome assembly protein 1 like 5)
- CHRNA3 (cholinergic receptor nicotinic alpha 3 subunit)
- KIAA0319 (KIAA0319)
- MAPRE3 (microtubule associated protein RP/EB family member 3)
- STMN2 (stathmin 2)
- TCEAL6 (transcription elongation factor A like 6)
- GABRG2 (gamma-aminobutyric acid type A receptor subunit gamma2)
- MAP6 (microtubule associated protein 6)
- ST8SIA3 (ST8 alpha-N-acetyl-neuraminide alpha-2,8-sialyltransferase 3)
- AKAIN1 (A-kinase anchor inhibitor 1)
- TH (tyrosine hydroxylase)
- CNKSR2 (connector enhancer of kinase suppressor of Ras 2)
- CALM1 (calmodulin 1)
- HAND2 (heart and neural crest derivatives expressed 2)
- RIMS3 (regulating synaptic membrane exocytosis 3)
- UNC5A (unc-5 netrin receptor A)
- TMEM130 (transmembrane protein 130)
- TERF2IP (TERF2 interacting protein)
- SLC7A14 (solute carrier family 7 member 14)
- CNIH2 (cornichon family AMPA receptor auxiliary protein 2)
- HNRNPUL2-BSCL2 (HNRNPUL2-BSCL2 readthrough (NMD candidate))
- CDK5R2 (cyclin dependent kinase 5 regulatory subunit 2)
- PPP1R3F (protein phosphatase 1 regulatory subunit 3F)
- NDRG4 (NDRG family member 4)
- APLP1 (amyloid beta precursor like protein 1)
- DYNC1I1 (dynein cytoplasmic 1 intermediate chain 1)
- RAB3C (RAB3C, member RAS oncogene family)
- VGLL1 (vestigial like family member 1)
- CELF4 (CUGBP Elav-like family member 4)
